Grin2b
Mus musculus, miEAA, miRTarBase mature

microRNAs (10):
- mmu-miR-216a-5p
- mmu-miR-216b-5p
- mmu-miR-223-3p
- mmu-miR-301b-3p
- mmu-miR-329-3p
- mmu-miR-339-5p
- mmu-miR-362-3p
- mmu-miR-466i-3p
- mmu-miR-760-5p
- mmu-miR-9-5p
